negative regulation of bone remodeling
Canis lupus familiaris, Gene Ontology annotations

Any process that stops, prevents, or reduces the frequency, rate or extent of bone remodeling.

Identifier: GO:0046851
Synonyms: down regulation of bone remodeling; down-regulation of bone remodeling; downregulation of bone remodeling; negative regulation of bone remodelling
Parent terms: is a negative regulation of tissue remodeling; is a regulation of bone remodeling
Regulates: negatively regulates bone remodeling
Child terms with annotated genes: negative regulation of bone resorption (7)
Aspect: biological process
Evidence codes: IEA electronic annotation

Genes annotated directly (2):
- SFRP1 (secreted frizzled related protein 1): involved in, IEA
- GREM1 (gremlin 1, DAN family BMP antagonist): involved in, IEA

Further genes annotated to more specific terms (7):
- UBASH3B (ubiquitin associated and SH3 domain containing B)
- CARTPT (CART prepropeptide)
- GPR137 (G protein-coupled receptor 137)
- DUSP18 (dual specificity phosphatase 18)
- GPR137B (G protein-coupled receptor 137B)
- INPP5D (inositol polyphosphate-5-phosphatase D)
- TMEM119 (transmembrane protein 119)
